Organism: Drosophila melanogaster
Source: FlyBase phenotype annotations (phenotypic class, or the anatomical structure affected)

Genes whose perturbation gives this phenotype (1):
- Lac (Lachesin): Lac<2> PMID:14681183; Lac<BG01462> PMID:14681183

Phenotype: lateral group tracheal branch precursor
Precursor of an embryonic lateral group branch. These branches begin to sprout during stage 14.
Identifier: FBbt:00005597
Parent terms: is a secondary branch/tracheole primordium; part of tracheal lateral trunk primordium
